Phenotype: response to light stimulus
Species: Danio rerio
Database: ZFIN single-gene phenotypes, by affected structure or process
Description: Any process that results in a change in state or activity of a cell or an organism (in terms of movement, secretion, enzyme production, gene expression, etc.) as a result of a light stimulus, electromagnetic radiation of wavelengths classified as infrared, visible or ultraviolet light.
Identifier: GO:0009416
Parent terms: is a response to radiation
Child terms with annotated genes: visual behavior (175); detection of light stimulus (29); response to light intensity (61); photoresponse recovery (4); phototaxis (16); cellular response to light stimulus (4)
Aspect: biological process

Genes whose perturbation gives this phenotype (48):
- grk7a (G protein-coupled receptor kinase 7a): (disrupted) TU + MO1-grk7a ZDB-PUB-110214-14
- tap2b (transporter associated with antigen processing, subunit type b): (quality) mdr<s527> ZDB-PUB-060503-2
- il7r (interleukin 7 receptor): (process quality) il7r<nku2/nku2> ZDB-PUB-180223-24
- glra1 (glycine receptor, alpha 1): (decreased occurrence) glra1<udm105/udm105> ZDB-PUB-190507-20
- dio3b (iodothyronine deiodinase 3b): (decreased occurrence) WIK + MO1-dio3b ZDB-PUB-160124-2
- lrrn3a (leucine rich repeat neuronal 3a): (increased process quality) lrrn3a<a295/a295> ZDB-PUB-190402-7
- crhb (corticotropin releasing hormone b): (decreased process quality) crhb<ct862/ct862> ZDB-PUB-220430-2
- agap1 (ArfGAP with GTPase domain, ankyrin repeat and PH domain 1): (disrupted) TU + MO1-agap1 ZDB-PUB-191110-4
- per2 (period circadian clock 2): (disrupted) WT + MO1-per2 ZDB-PUB-050510-5
- snap91a (synaptosome associated protein 91a): (increased process quality) snap91a<a337/a337> ZDB-PUB-190402-7
- flan: (quality) flan<s513> ZDB-PUB-060503-2
- hdc (histidine decarboxylase): (decreased duration) WT + MO1-hdc ZDB-PUB-110907-18
- nr3c1 (nuclear receptor subfamily 3, group C, member 1 (glucocorticoid receptor)): (quality) nr3c1<s357> ZDB-PUB-060503-2
- pah (phenylalanine hydroxylase): (quality) pah<s374> ZDB-PUB-060503-2; (quality) pah<s179> ZDB-PUB-060503-2
- stim2b (stromal interaction molecule 2b): (increased occurrence) stim2b<waw301/waw301> (AB) ZDB-PUB-200528-3
- grm6b (glutamate metabotropic receptor 6b): (decreased magnitude) grm6b<zh11/zh11> ZDB-PUB-241031-5
- pomca (proopiomelanocortin a): (decreased magnitude) pomca<ihb408/ihb408> ZDB-PUB-190627-11
- znf408 (zinc finger protein 408): (increased behavioural activity) znf408<rmc105/+> (TL) ZDB-PUB-200226-11
- lsm7 (LSM7 homolog, U6 small nuclear RNA and mRNA degradation associated): (decreased process quality) WT + CRISPR1-lsm7 ZDB-PUB-220121-6
- slc45a2 (solute carrier family 45 member 2): (decreased strength) slc45a2<tnr52/tnr52> ZDB-PUB-121206-42; (decreased strength) slc45a2<b4/b4> ZDB-PUB-121206-42; (decreased strength) slc45a2<tr282/tr282> ZDB-PUB-121220-30; 1 more
- elfn1b (extracellular leucine rich repeat and fibronectin type III domain containing 1b): (increased process quality) elfn1b<a217/a217> ZDB-PUB-190402-7
- pde6c (phosphodiesterase 6C, cGMP-specific, cone, alpha prime): (decreased process quality) pde6c<w59/w59> ZDB-PUB-140317-24
- ift54 (intraflagellar transport 54): (arrested) traf3ip1<tp49d/tp49d> ZDB-PUB-031001-9
- ofrt: (quality) ofrt<s373> ZDB-PUB-060503-2
- elfn1a (extracellular leucine rich repeat and fibronectin type III domain containing 1a): (increased process quality) elfn1a<a216/a216> ZDB-PUB-190402-7
- synj1 (synaptojanin 1): (quality) synj1<s564> ZDB-PUB-060503-2
- nmur3 (neuromedin U receptor 3): (increased behavioural activity) nmur3<ct829/+>; ct830Tg ZDB-PUB-160219-7
- ymj: (quality) ymj<s392> ZDB-PUB-060503-2
- dpg: (quality) dpg<s128> ZDB-PUB-060503-2
- rab28 (RAB28, member RAS oncogene family): (disrupted) rab28<ucd7/ucd7> (TU) ZDB-PUB-200422-52; (disrupted) rab28<ucd8/ucd8> (TU) ZDB-PUB-200422-52
- jako: (quality) jako<s326> ZDB-PUB-060503-2
- chrm4a (cholinergic receptor, muscarinic 4a): (decreased process quality) chrm4a<a248/a248> ZDB-PUB-190402-7
- elovl4b (ELOVL fatty acid elongase 4b): (decreased process quality) elovl4b<z210/z210> (AB) ZDB-PUB-240212-4
- cnr2 (cannabinoid receptor 2): (decreased occurrence) cnr2<upr1/upr1> (NHGRI-1) ZDB-PUB-190627-7
- uta: (quality) uta<s301> ZDB-PUB-060503-2
- gigyf2 (GRB10 interacting GYF protein 2): (decreased process quality) gigyf2<a273/a273> ZDB-PUB-190402-7
- elovl2 (ELOVL fatty acid elongase 2): (magnitude) AB + CRISPR3-elovl2 + CRISPR4-elovl2 ZDB-PUB-201208-33
- nptx2a (neuronal pentraxin 2a): (process quality) nptx2a<biu6/biu6> ZDB-PUB-141204-10
- soly: (quality) soly<s325> ZDB-PUB-060503-2
- nki: (quality) nki<s136> ZDB-PUB-060503-2; (disrupted) nki<s136/s136> ZDB-PUB-051207-7
- celsr3 (cadherin, EGF LAG seven-pass G-type receptor 3): (arrested) celsr3<w65/w65> (AB) ZDB-PUB-110823-11
- lhx2b (LIM homeobox 2b): (disrupted) lhx2b<tv42z/tv42z> ZDB-PUB-121220-30; (decreased strength) lhx2b<tv42z/tv42z> ZDB-PUB-121220-30
- dscamb (DS cell adhesion molecule b): (delayed) dscamb<la222/la222> ZDB-PUB-180913-16
- beat: (quality) beat<s348> ZDB-PUB-060503-2
- lrrn3b (leucine rich repeat neuronal 3b): (increased process quality) lrrn3b<a294/a294> ZDB-PUB-190402-7
- chrm4b (cholinergic receptor, muscarinic 4b): (decreased process quality) chrm4b<a249/a249> ZDB-PUB-190402-7
- amj: (quality) amj<s391> ZDB-PUB-060503-2
- gabra1 (gamma-aminobutyric acid type A receptor subunit alpha1): (increased magnitude) gabra1<udm103/udm103> ZDB-PUB-181017-15

Further genes annotated to more specific terms (235):
unm_t30511, unm_t30802, gpr179, eys, unm_t30302, unm_t30273, usp38, unm_t30445, gucy2d, ipo13b, pim1, wfs1a, gabrg2, unm_t30315, unm_t30613, foxg1a, unm_t30189, mafba, gria1a, cacnb2a, dpysl2b, unm_t30762, atoh7, tyr, zgc:153521,
hes4, opn4a, unm_t30638, sbno1, unm_t30978, poc1b, chn1, ctbp2a, ambra1a, thrb, unm_t30185, pdhb, alms1, gnat2, rp1l1a, adcyap1r1a, unm_t30758, unm_t30465, lamc1, foxg1b, psen1, unm_t30398, unm_t30149, ift88, arl13b,
unm_t30150, epb41l5, opa1, clcn3, edpo, unm_t30585, bld, blc, hrh3, unm_t30272, arl3l2, satb2, si:ch211-185a18.2, rbp4l, ahr2, vit, lingo1b, brinp2, dscaml1, dlat, ush2a, pappaa, csmd1a, unm_t30759, unm_t30509,
wfs1b, unm_t30290, axin1, bcl11bb, sst1.1, rlbp1a, prpf31, pdx1, nyx, opn1sw2, cnnm2b, astn1, gria1b, unm_t30289, mzr, scn1lab, myo7aa, tli, unm_t30694, pcdh19, unm_t30317, ptprfb, unm_t30217, arl6, slco1c1,
ep300b, bum, panx1a, rcvrn3, unm_t30146, gdf6a, fad, stil, cacnb2b, gramd1ba, luzp2, rb1, cerkl, pdzk1, slc7a14a, ep300a, lama1, mak, unm_t30979, prss56, stra6l, fzd4, kmt2e, ddc, rpgrip1,
otpa, unm_t30305, unm_t30757, rax, bbs2, nebo, unm_t30145, unm_t30286, unm_t30187, cep131, eml1, unm_t30247, get1, vps41, lmx1bb, lpar3, shisa9a, atp5if1a, unm_t30444, unm_t30186, dagla, unm_t30510, cep290, chst6, unc119c,
unm_t30637, rlbp1b, foxd1, cnnm2a, robo3, nokr4, cc2d2a, ptprfa, kif5aa, dada, polg2, rbm24a, unm_t30172, gja9a, vhl, pcare1, napbb, grin2ab, unm_t30586, nokr1, unm_t30288, cyp20a1, cacna1fa, unm_t30306, shisa9b,
unm_t30188, gne, atxn7, nokr2, ush1c, grk1b, ntm, rer1, dzank1, per1b, nokr3, akt3a, unm_t30316, satb1a, ambra1b, ninl, unm_t30215, bbs4, trnt1, lnc.cnib1, sacs, vps11, laj, unm_t30416, pde6a,
poc5, unm_t30980, unm_t30216, unm_t30271, unm_t30584, unm_t30418, akt3b, mfrp, unm_t30304, lamb1a, grin2aa, prpf4, srpk3, unm_t30303, unm_t30639, bcl11ba, cfap418, unm_t30417, unm_t30287, dhdds, rcvrn2, atp6v0e1, gramd1bb, crx, plk4,
snev, unm_t30318, satb1b, unm_t30190, arhgap1, rfc2, cacna1c, prim1, dln, tsc2
